# Modulated smooth muscle cell, Artery, Aortic Aneurysm

Organism: Mus musculus
Source: CellMarker 2.0
Tissue: Artery
Condition: Aortic Aneurysm

Marker genes (6):
- Eln (elastin): experiment (PMID 32698686)
- Fn1 (fibronectin 1): experiment (PMID 32698686)
- Igfbp2 (insulin-like growth factor binding protein 2): experiment (PMID 32698686)
- Mgp (matrix Gla protein): experiment (PMID 32698686)
- Nupr1 (nuclear protein transcription regulator 1): experiment (PMID 32698686)
- Tnfrsf11b (tumor necrosis factor receptor superfamily, member 11b (osteoprotegerin)): experiment (PMID 32698686)

Papers: Single-Cell Transcriptomic Profiling of Vascular Smooth Muscle Cell Phenotype Modulation in Marfan Syndrome Aortic Aneurysm. Arteriosclerosis, thrombosis, and vascular biology 2020 (PMID 32698686)
